Relations of Homo sapiens ZNF792 in curated interaction databases, through Pathway Commons

ZNF792 interacts with AQP1 (IntAct/BioGRID) [PMID 32296183]; BACH2 (IntAct/BioGRID) [PMID 32296183]; CCDC125 (IntAct/BioGRID) [PMID 32296183]; CCNC (IntAct/BioGRID) [PMID 32296183]; DVL3 (IntAct/BioGRID) [PMID 32296183]; ELOA (IntAct/BioGRID) [PMID 32296183]; EXOSC5 (IntAct/BioGRID) [PMID 32296183]; FAM161A (IntAct/BioGRID) [PMID 32296183]; FBL (IntAct/BioGRID) [PMID 32296183]; FHL5 (IntAct/BioGRID) [PMID 32296183]; GAS8 (IntAct/BioGRID) [PMID 32296183]; GOLGA6L9 (IntAct/BioGRID) [PMID 32296183]; HNRNPK (IntAct/BioGRID) [PMID 25416956]; KCTD12 (IntAct/BioGRID) [PMID 32296183]; KRT40 (IntAct/BioGRID) [PMID 25416956]; KRTAP10-3 (BioGRID) [PMID 25416956]; KRTAP10-5 (IntAct/BioGRID) [PMID 25416956]; KRTAP10-6 (IntAct/BioGRID) [PMID 32296183]; KRTAP10-7 (IntAct/BioGRID) [PMID 25416956]; KRTAP10-8 (IntAct/BioGRID) [PMID 32296183]; KRTAP10-9 (IntAct/BioGRID) [PMID 25416956, 32296183]; KRTAP2-3 (BioGRID) [PMID 32296183]; KRTAP2-4 (IntAct/BioGRID) [PMID 32296183]; MCC (IntAct/BioGRID) [PMID 32296183]; MID2 (IntAct/BioGRID) [PMID 25416956, 32296183].
ZNF792 interacts with MTUS2 (IntAct/BioGRID) [PMID 32296183]; PRPF31 (IntAct/BioGRID) [PMID 32296183]; RBMY1F (IntAct/BioGRID) [PMID 32296183]; RBMY1J (IntAct/BioGRID) [PMID 32296183]; RNF4 (IntAct/BioGRID) [PMID 32296183]; SHMT2 (BioGRID) [PMID 22658674]; SSX2IP (IntAct/BioGRID) [PMID 25416956]; TBC1D26 (BioGRID) [PMID 32296183]; TLE5 (IntAct/BioGRID) [PMID 32296183]; TRIM41 (IntAct/BioGRID) [PMID 32296183]; TXK (IntAct/BioGRID) [PMID 32296183]; UBC (BioGRID) [PMID 23314748]; UCHL1 (BioGRID) [PMID 32120844]; VIRMA (BioGRID) [PMID 29507755]; YTHDC1 (BioGRID) [PMID 34048709]; ZBTB24 (IntAct/BioGRID) [PMID 32296183]; ZNF250 (IntAct/BioGRID) [PMID 32296183]; ZNF275 (IntAct/BioGRID) [PMID 32296183]; ZNF286A (IntAct/BioGRID) [PMID 32296183]; ZNF408 (IntAct/BioGRID) [PMID 25416956, 32296183]; ZNF473 (IntAct/BioGRID) [PMID 25416956, 31515488]; ZNF48 (IntAct/BioGRID) [PMID 32296183]; ZNF497 (IntAct/BioGRID) [PMID 32296183]; ZNF526 (IntAct/BioGRID) [PMID 32296183]; ZNF552 (IntAct/BioGRID) [PMID 32296183].
ZNF792 interacts with ZNF581 (IntAct/BioGRID) [PMID 32296183]; ZNF639 (IntAct/BioGRID) [PMID 32296183]; ZNF648 (IntAct/BioGRID) [PMID 32296183]; ZNF655 (IntAct/BioGRID) [PMID 32296183]; ZNF668 (IntAct/BioGRID) [PMID 32296183]; ZNF71 (IntAct/BioGRID) [PMID 32296183]; ZNF835 (IntAct/BioGRID) [PMID 32296183]; ZNF837 (IntAct/BioGRID) [PMID 32296183]; ZRANB1 (IntAct/BioGRID) [PMID 32296183].